# integrin alpha11-beta1 complex

Organism: Mus musculus
Source: Gene Ontology annotations
Aspect: cellular component
Evidence codes: IBA biological aspect of ancestor; IEA electronic annotation; ISO sequence orthology

An integrin complex that comprises one alpha11 subunit and one beta1 subunit.

Genes annotated directly (2):
- Itga11 (integrin alpha 11): part of, IBA; ISO
- Itgb1 (integrin beta 1 (fibronectin receptor beta)): part of, IEA; ISO

Identifier: GO:0034681
Synonyms: alpha11-beta1 integrin complex
Parent terms: is a integrin complex
